Organism: Homo sapiens
Source: miEAA, NPInter mature

microRNAs (1):
- hsa-miR-21-3p

microRNA set: NAT13
